# ZNF470 (zinc finger protein 470)

Organism: Homo sapiens
Source: ChEA3 tissue library, cervix
Content: genes co-expressed with the factor in samples of this tissue

Co-expressed genes (300):
FAR2, ZNF765, ZNF969P, ZNF383, ZNF611, ZNF345, ZNF583, RP11-568K15.1, C2orf92, ZNF28, ZNF761, SLC25A34, HDAC9, CTD-3088G3.8, ZNF141, ANXA4, ZNF737, SIRPB2, ZNF329, SIAH1, BEND7, TMEM191C, ACSM3, CHFR, ABRAXAS1,
ZNF43, APOBEC3G, FAM161B, ZNF790, CR1, FER1L5, GALNT16, CROCCP3, USP6NL, MACROD2, ZNF91, ZNF385C, AFF3, ZNF793, ADCY2, FGD5, ACYP2, TMSB15B, SIGLEC10, SCIMP, LRRC74BNL, LGALS8, RP11-226E21.4, FAM153B, UBE2L5,
ZNF766, SMIM26, FAM153A, ACSL6, ELN, ICA1, FRMPD3, SMIM31, TPTE2P2, MPEG1, FRG1HP, RAB21, CATSPERB, SPN, PDXDC2P, DNAI4, IKZF3, MEF2C, GTF2IP12, ERCC4, RSU1P2, GASK1B, ZNF529, DLEC1, RORA,
AC007040.11, SNX16, PDE4DIP, ZNF600, DIPK2B, ZKSCAN7, C10orf143, IRAK3, CAPN5, SMIM8, KCNE3, BAZ2B, CHMP4A, CCDC30, CNN1, APOBEC3F, A1BG, FBXO27, MYB, PGCKA1, SCN7A, AAMDC, RP11-52B19.10, ADAP2, PPM1K,
RPL23AP87, ROCK1, SUGT1, NMNAT1, ZNF605, PRPF18, DMAC2L, ZNF468, PLEKHO1, HAPSTR1, SMIM14, ARSD, ZNF702P, CTD-2554C21.2, ZNF773, AMY1A, ZC3H6, OPRD1, ZNF626, SPECC1L-ADORA2A, FRRS1L, CCDC74A, CD38, SPOPL, UBE2Q2P2,
PLD5, NCKAP1L, RUNDC3A, SLC8A1, TMF1, CA5B, IFT38, ZNF573, BMS1P17, ZNF154, CD209, AKTIP, GBGT1, BCLAF3, DNAJB13, CDC42EP3, HYDIN, TMEM128, RBM4B, LAP3, CDH6, ZNF585A, MAGI2, TSPAN10, GNG2,
DFFB, NXPE3, IQANK1, PDCD6IPP2, MR1, UHRF2P1, ZNF566, ANKRD36BP1, TNR, GTF2IP7, MED4, MALRD1, TRPV2, ASRGL1, ZSCAN5A, ZNF564, ZC3H12B, RP1-274L7.4, TECPR2, MRPS31P5, FOXN3, OGFRL1, CCDC192, CALHM6, LRRD1,
FGGY, VXN, YIPF4, FPGT-TNNI3K, ARMCX4, ZNF19, CTTNBP2NL, ZNF829, SASH3, RP11-497H16.7, KLK11, SLC34A2, PLEKHM3, GCC2, CCDC32, IFNG, CCDC146, LAT, CR848007.2, IGF1, SLC71A3P, AC005154.7, RNASE2, ARHGEF26, CYP17A1,
BPI, TMEM144, CREB1, ZNF876P, BLNK, MYOZ3, PREX2, SYNJ2BP, GPR63, ZNF785, ZNF568, SYP, ITIH5, ELMO1, XKR4, EPC1, TRIM22, CFAP91, ANKRD44, RPL23AP82, ZNF595, ZNF788P, CNIH3, LGALS9, RHBDL2,
ATP2C2, SLC25A51, MTURN, KIF27, PAIP2, GUCY1A1, IL36RN, ROCK1P1, CHST6, PRSS3P2, TPRG1, ZNF839, GEMIN6, ARHGEF15, TPTE2P6, R3HDM2, ANKRD6, SHISAL2A, C12orf60, PSPC1P1, KCP, CCDC69, PIP4P2, CCDC149, NANOS1,
TRAF3IP3, ZNF429, PGM5P2, TULP4, TRAC, ZNF528, L3MBTL3, TZMP1, PCDHA10, RP11-295P9.13, RPH3AL, UPK1A, HDX, MED6, LCE3A, QTMAN, DAAM2, ARAP2, ZNF701, ZNF813, SYNJ2BP-COX16, TSGA13, GTF2IRD2, RAD9B, IGKV1-35,
MKNK1, SNAPC1, ENTPD1, LMCD1, HYCC2, TIRAP, RHEX, H3C6, VENTX, WDR7, ADCY10P1, NOTCH2NLA, VN1R40P, MED28P8, MDM2, FABP5, C21orf91, RP11-212D3.2, HLA-L, RP11-502F1.2, ARMH4, IDS, C3orf86P, SYNE3, NUDT7
